dorsolateral part of m2A
Mus musculus, Enrichr library Allen Brain Atlas

Set type: genes expressed above or below the brain average in a brain structure
Resource: http://www.brain-map.org/

Up-regulated or higher (301):
Sun5, Slc34a2, Nat8, Gldn, Ptprc, Map3k6, Prr16, CXORF23, Tmem64, Lrrc19, Heatr5a, Pcsk6, C6ORF118, Gpr141, C19ORF38, Med1, Neurod1, Arhgap5, Dtl, Ca1, Slc16a9, Arl9, ZNF627, Nup35, Guca1a,
Txndc2, S100a6, Or13d1, Cavin1, Hepacam, TRIM6-TRIM34, Nup37, Ednra, Rbm39, Lhx1, Rhcg, Drc11, Slc2a2, Zfp28, Pms2, Smc2, Stk24, Rnf111, Catsperb, Cdh16, Mad2l1, Bnc2, Csrp3, Parp10, Grid2,
Pou4f3, Ccdc125, Ephb1, Asgr2, Kitl, Cyth3, Rhoh, Dnajb13, Gata4, Ap1s2, Plxdc1, Cbln3, Pth, Myo1f, Upp1, Paqr6, Tchhl1, Col4a6, Or51d1, S100a13, Slmap, Rpe65, Adam20, Pdcl2, Gng13,
Cd80, Dkk1, Zic3, Gbp2, PCDHGB3, Slc6a20b, Myl2, Vsig10l, Hus1, Slc2a4, Gin1, Ncf4, Krt39, C11ORF94, Fam151b, Crygd, Gkap1, Palld, C1ORF185, Slc13a2, Taar9, Tstd1, Ccdc17, Mis18bp1, Ppil4,
Wdsub1, Pfkfb1, Knl1, Parp12, L3mbtl4, Sun3, Fabp4, Zfp667, KIAA1751, Adam30, Efna2, Pramel13, Cfap184, Ttll10, Plcb2, Or1m1, Mocs3, Pnma3, Irx4, Stk17b, Catsperg2, Capn13, Mgp, Spata22, Mrc2,
Casp4, Ccl1, Appl2, Ninl, Card11, Pcp2, Slc9a3, Nr0b2, Tssk2, Has3, Apoh, Mysm1, Col1a1, Magee2, Mapkapk3, Wnt5b, Nemp2, Cecr2, Or8i2, Nid1, Spint1, Itih2, Krt16, Fam3b, B3gnt5,
Ccdc121, Nek3, LOC100507656, KIAA0391, C12ORF56, Tagln2, Mmp20, Ankrd53, Bmp5, Ly9, Mill2, Iqcf5, Icmt, Sema3b, Cst5, Npm3, Arhgap28, Crls1, ZNF778, Slc16a3, Wbp2nl, Dhx35, Lipk, Fgf7, Slc6a12,
Anxa1, Cbfb, Timp4, Lrig3, Or4k2, CHST6, Rnase10, Btn2a2, Gli3, Usp18, Cst6, Glyat, Casq2, Prkag3, Slc38a11, Vgll1, Adgrg6, Lims1, Ntn1, Tbpl2, Spic, Ttc16, Fbxw10, Ca13, Btnl9,
Clpb, Shbg, Abraxas1, Cd93, Pla2g4f, C12ORF29, Slc26a11, Tll1, Il2ra, Pign, Nphs2, Stbd1, Mad2l1bp, C4ORF36, Slc25a43, Pou4f2, Polg2, Slc22a4, Heca, Zfp426, Tas2r131, Foxd1, Sema3f, Gdf10, Col18a1,
Fcgrt, Ptprm, Nid2, Spast, Rnase12, Nek2, Garin1b, C3ar1, Ckmt2, Metrn, Ugt2a2, Mfng, Mmp27, Nphs1, Csf2ra, Shroom4, Gnat1, Fmn1, Setd4, Mcat, Haus6, Bmp2, Pf4, Mboat1, Abca12,
Slc47a1, Atpsckmt, Gpr65, Mxra8, Gstcd, Rras, Cip2a, Otoa, Pheta2, En2, Tcf7l2, HIST2H2BF, Wdpcp, Cyb5r2, Grap, Ing5, Amn, C1ORF146, Acsbg1, Dmrtb1, Gpr15, Vamp5, Nrl, Mmp21, CTRB2,
ZNF566, Sema7a, Cnot6, Ripor3, Ca9, Ifna4, Zfp473, Ube2e1, Sox14, Kctd19, Arsi, Trpv6, Map7d3, Atp2c2, Gulp1, Atp13a5, Efcab9, Mmp10, Tmem212, Serpinh1, Ube2l6, Ly6g6d, Rgs9bp, C10ORF11, Zbtb44,
C16ORF95

Down-regulated or lower (300):
Ralgps2, Gpr6, C2ORF88, Bbs7, Rab22a, Mrps31, Fam53a, Ppm1m, Slc68a1, Akr1b10, Ankrd11, Morn4, Wdr47, Shmt1, Nectin3, Iscu, Ppfia2, Mpdu1, Actn4, Hars2, Ilkap, Lgals12, Fcf1, Rps28, Myo5b,
Castor1, Exoc3, Eaf2, Fbxo42, Sertad2, Nans, Mtmr6, Ezh1, C19ORF43, Tssk4, Insl6, Kmt5c, Atl1, Slc13a1, Ghrl, Cacnb1, Psapl1, Ormdl3, Entrep1, Tmem175, Poc1a, Dnaja4, Srbd1, Prkab1, Rnf121,
Fabp5, Rcl1, Ascc2, Fgd2, Nipal3, Il6ra, Cetn2, Yap1, Bpifb1, Galnt7, Ankrd52, Tsen34, Fgf3, Erap1, Trappc2l, Pts, Klhl15, Tgfbr1, Tpd52, Tarm1, Tipin, Trpc5, Hdac6, Tomm6, Ppil1,
Adhfe1, Rgs4, Ssr4, Pcyox1, Nmb, Lrrc55, Cdk5, Rin2, Vipr2, Crim1, Arpc1a, Hsd17b10, Surf4, Fbxo45, Pecr, Syt4, Sh3bgrl3, Mcm4, Vps37c, Use1, Arhgdia, Gpr61, Riox2, Zmat5, Ddx3y,
Cntn1, Xirp2, Lat2, Nhs, Lmo7, Msl1, Numbl, Lin9, Retreg1, Atg16l2, C1ORF35, Tm7sf2, AW554918, Mtif2, ZNF208, Angel2, Tmem9b, Dnaaf5, Tnn, Hlx, Slc2a13, Csnk2a1, Mab21l2, Rps6kl1, Nucb2,
Pard3, Thop1, Ampd3, Adgrg4, Fis1, Ptrh2, Vps4a, Ebpl, Ufsp1, Epcam, Hnmt, Ubxn6, Spcs2, Cmpk1, Ttl, Paics, Wrnip1, Cyp51, Eif2b2, Emd, Bcl2l2, Clca2, Scap, Isg15, Obscn,
Fbxl19, Tead4, Fbf1, Cfap68, Ccdc54, Mtx2, Shisa2, Pak3, Arf6, Ssh2, Pcgf6, Sav1, Peli1, Fabp3, Socs3, Bcl2l12, Eif4ebp3, B3galnt1, Kcnv2, Alg6, Lag3, C10ORF62, Tmem39b, Dlg3, Abhd8,
Sh3kbp1, Krtcap2, Txn2, Snx10, Mageb1, Cpsf4, Fah, Pnpla2, Nin, Sdk2, Gstm1, Brd3, Uggt2, Mettl1, Gsx2, Adamts6, Fkbp3, Rfc3, Ip6k2, Marcksl1, Gask1a, Ipo13, Dlgap3, Egr4, Tbck,
C1ORF234, Lrrc14, Ybx1, Plxna2, Maco1, Pfdn2, Gtf3c5, Lrrc8d, Mrps23, Epm2aip1, Commd10, Nab2, Slc5a8, Sft2d2, Hmgxb3, Cnot6l, Lss, Dcdc2a, Gimap8, Prkch, Crh, Dcaf10, Zfp608, Pafah1b2, Acap2,
Gmfb, Tmem196, Anks3, Scn11a, C17ORF80, Cnot1, Heatr1, Celf3, MZT2A, Ifit1, C15ORF57, Odad3, Eif2s1, Grhl1, Sytl5, Cetn3, Ung, Cacng4, Arpc5, Tll2, ISY1-RAB43, Sltm, Nhp2, Tkt, Terf1,
Golga7, Pak1ip1, Pkn2, Ctnna2, Vps37a, Coq8b, Nipsnap3a, Dlgap5, Fdps, Neurl4, Exoc7, Depdc7, Efl1, Zfp879, Lpar3, Mthfr, Mcts1, Adamts18, Nol12, Gpr75, Col2a1, Mrm2, REG1A, Osgin1, Ahsg,
Cdo1, Cul5, Adh7, Slc26a8, Alkbh8, Rad54l, Rpl18a, Zfp488, Dhx30, Gps1, Cd5l, Mnx1, Nol3, Haus1, Tlr1, Gabrg3, Fank1, Mkln1, Azin1, Tnfrsf8, Ythdc1, Fads3, Atp11b, Gspt2, Nos2
